Organism: Homo sapiens
Source: Enrichr library Virus-Host PPI P-HIPSTer 2020
Set type: human proteins that interact, or are predicted to interact, with a virus or viral protein
Resource: http://phipster.org/

Genes (16):
APP, EP300, GRB2, RAD23B, SFN, SRC, STAT1, STAT3, UBC, UBD, YWHAB, YWHAE, YWHAG, YWHAH, YWHAQ, YWHAZ

Gene set: West Nile virus H442 membrane protein
